Set: Serine-type Exopeptidase Activity (GO:0070008)
Species: Homo sapiens
Database: Enrichr library GO Molecular Function 2026
Set type: genes annotated to a Gene Ontology molecular function
Resource: http://www.geneontology.org/

Genes (9):
ACE, TPP1, CTSA, DPP4, TPP2, CPVL, PRCP, CPD, SCPEP1
